# mRNA N6-methyladenosine dioxygenase activity

Organism: Bos taurus
Source: Gene Ontology annotations
Aspect: molecular function
Evidence codes: IBA biological aspect of ancestor; IEA electronic annotation; ISS sequence or structural similarity

Catalysis of the oxidative demethylation of N6-methyladenosine RNA, with concomitant decarboxylation of 2-oxoglutarate and releases oxidized methyl group on N6-methyladenosine as formaldehyde.

Genes annotated directly (3):
- ALKBH5 (alkB homolog 5, RNA demethylase): enables, IEA; ISS; IBA
- FTO (FTO alpha-ketoglutarate dependent dioxygenase): enables, IEA
- METTL3 (methyltransferase 3, N6-adenosine-methyltransferase complex catalytic subunit): contributes to, IEA

Identifier: GO:1990931
Synonyms: mRNA N(6)-methyladenine demethylase; mRNA N(6)-methyladenosine dioxygenase activity
Parent terms: is a oxidative RNA demethylase activity
